Neuromuscular Superpanel (part 4 of 5)
Homo sapiens, PanelApp Australia gene panels (green: diagnostic grade; amber: borderline; red: low evidence)

Parent terms: is a Neurology and neurodevelopmental disorders

Genes on the panel, continued:
- ARHGAP19: green, (biallelic; Charcot-Marie-Tooth disease, axonal, type 2KK, MIM# 621466) PMID:41086021
- SYNE1: green, (monoallelic; Emery-Dreifuss muscular dystrophy 4, autosomal dominant 612998); (biallelic; Emery-Dreifuss muscular dystrophy 4, autosomal dominant 612998) PMID:27782104 PMID:19542096; (biallelic; autosomal recessive ataxia, Beauce type, MONDO:0012549) PMID:41850837 PMID:41322345; (biallelic; Distal arthrogryposis) PMID:27782104
- NRDC: green, (biallelic; Neurodevelopmental disorder, MONDO:0700092, NRDC-related) PMID:41449824 PMID:28017472
- NEFH: green, (monoallelic; Charcot-Marie-Tooth disease, axonal, type 2CC, MIM#616924) PMID:30992180 PMID:27040688 | red, (monoallelic; amyotrophic lateral sclerosis MONDO:0004976)
- GLE1: green, (biallelic; Lethal congenital contracture syndrome 1, MIM# 253310) PMID:18204449 PMID:22357925
- TIA1: amber, (monoallelic; Amyotrophic lateral sclerosis 26 with or without frontotemporal dementia	619133) PMID:29235362 PMID:29886022; (both monoallelic and biallelic; distal myopathy, Welander type MONDO:0011466) PMID:23401021
- PEX5: amber, (biallelic; Peroxisome biogenesis disorder 2A (Zellweger) (MIM#214110))
- MYL11: amber, (both monoallelic and biallelic; Distal arthrogryposis type 1C (DA1C), MIM#619110) PMID:32707087
- MORC2: green, (monoallelic; Developmental delay, impaired growth, dysmorphic facies, and axonal neuropathy, MIM# 619090) PMID:32693025 PMID:26497905
- CHRNB1: green, (both monoallelic and biallelic; Myasthenic syndrome, slow-channel congenital, 601462 Myasthenic syndrome, congenital, 2A, slow-channel, 616313; Myasthenic syndrome, congenital, 2C, associated ) PMID:8872460 PMID:8651643; (both monoallelic and biallelic; Myasthenic syndrome, slow-channel congenital, 601462; Myasthenic syndrome, congenital, 2A, slow-channel, 616313) PMID:8872460 PMID:8651643
- ZMPSTE24: green, (biallelic; Mandibuloacral dysplasia with type B lipodystrophy, MIM# 608612; MONDO:0012074) PMID:11923874 PMID:22718200
- SKI: green, (monoallelic; Shprintzen-Goldberg syndrome, MIM# 182212) PMID:20301454
- CD59: green, (biallelic; Hemolytic anemia, CD59-mediated, with or without immune-mediated polyneuropathy	612300) PMID:24382084 PMID:23149847
- AARS2: green, (biallelic; Mitochondrial disease, MONDO:0044970; hereditary diffuse leukoencephalopathy with axonal spheroids and pigmented glia, MONDO:0009096) PMID:35084689 PMID:34285876; (biallelic; Combined oxidative phosphorylation deficiency 8 MIM#614096) PMID:21549344 PMID:25058219
- TOP3A: green, (biallelic; progressive external ophthalmoplegia with mitochondrial DNA deletions, autosomal recessive 5, MONDO:0020845) PMID:37013609 PMID:29290614
- FKBP14: green, (biallelic; Ehlers-Danlos syndrome, kyphoscoliotic and deafness type MONDO:0013800) PMID:31132235
- TRDN: green, (biallelic; Ventricular tachycardia, catecholaminergic polymorphic, 5, with or without muscle weakness, MIM# 615441) PMID:28202702 PMID:30649896
- ARL6IP1: green, (biallelic; Spastic paraplegia 61, autosomal recessive, MIM#615685) PMID:24482476 PMID:31272422; (biallelic; HSAN/SFN; Childhood-onset spastic paraplegia with mutilating, sensory>motor axonal neuropathy)
- CFAP276: amber, (monoallelic; hereditary peripheral neuropathy, MONDO:0020127, CFAP276-related) PMID:31199454 PMID:32592472
- ATP7A: green, (x-linked; X-linked distal spinal muscular atrophy type 3 (MONDO:0010338)) PMID:20170900 PMID:33137485 | red, (x-linked; Spinal muscular atrophy, distal, X-linked 3, 300489)
- RBM7: red, (biallelic; SMA-like spinal motor neuropathy; dHMN/dSMA) PMID:27193168
- HMGCS1: green, (biallelic; Congenital myopathy 28 with rigid spine, MIM# 621433) PMID:39531736
- FARS2: green, (biallelic; Spastic paraplegia 77, autosomal recessive, 617046) PMID:26553276 PMID:25851414
- SLC25A1: green, (biallelic; ?Myasthenic syndrome, congenital, 23, presynaptic; 618197) PMID:26870663 PMID:31527857
- TANGO2: green, (biallelic; Metabolic encephalomyopathic crises, recurrent, with rhabdomyolysis, cardiac arrhythmias, and neurodegeneration, 616878) PMID:26805781
- KBTBD13: green, (monoallelic; Nemaline myopathy 6, autosomal dominant (MIM# 609273; MONDO:0012237)) PMID:21104864 PMID:11731279
- GUK1: green, (biallelic; Mitochondrial DNA depletion syndrome 21, MIM# 621071) PMID:39230499
- DARS2: green, (biallelic; leukoencephalopathy with brain stem and spinal cord involvement-high lactate syndrome, MONDO:0012622) PMID:33977142; (biallelic; Charcot-Marie-Tooth disease, axonal, type 2LL, MIM# 621485) PMID:20506600 PMID:19592391
- ETFDH: green, (biallelic; Glutaric acidemia IIC 231680) PMID:17412732 PMID:27038534; (biallelic; Multiple acyl-CoA dehydrogenase deficiency MONDO:0009282; sensory neuropathy) PMID:32608139 PMID:35309592 | amber, (biallelic; Glutaric acidemia IIC	231680) PMID:17412732
- TECPR2: green, (biallelic; Neuropathy, hereditary sensory and autonomic, type IX, with developmental delay, MIM#615031) PMID:36137062 PMID:26542466; (biallelic; Spastic paraplegia 49, autosomal recessive, 615031; Autonomic-sensory neuropathy) PMID:23176824 PMID:26542466
- SLC25A19: green, (biallelic; Progressive demyelinating neuropathy with bilateral striatal necrosis MONDO:0013382) PMID:20301539
- EIPR1: green, (biallelic; Neurodevelopmental disorder, MONDO:0700092) PMID:41058046
- CD99L2: green, (x-linked; Neurodevelopmental disorder, MONDO:0700092; CD99L2-related) PMID:41690933
- CHMP3: amber, (biallelic; Hereditary spastic paraplegia (MONDO:0019064), CHMP3-related)
- CPT1C: amber, (monoallelic; Spastic paraplegia 73, autosomal dominant, MIM#616282; MONDO:0014568) PMID:25751282 PMID:30911584
- MYPN: green, (biallelic; Nemaline Myopathy (MIM#617336; MONDO:0018958)) PMID:28017374
- PCDHA9 (protocadherin alpha 9): amber, (biallelic; amyotrophic lateral sclerosis MONDO:0004976) PMID:38467605
- DNM1L (dynamin 1L): green, (monoallelic; encephalopathy due to mitochondrial and peroxisomal fission defect, MONDO:0054865) PMID:41244260 PMID:38481935; (monoallelic; Mitochondrial disease, MONDO:0044970; encephalopathy due to mitochondrial and peroxisomal fission defect, MONDO:0054865) PMID:41008537 PMID:40322871
- GDAP1: green, (both monoallelic and biallelic; Charcot-Marie-Tooth disease, axonal, type 2K 607831, MIM# Charcot-Marie-Tooth disease, axonal, with vocal cord paresis, MIM# 607706; Charcot-Marie-Tooth disease) PMID:16172208 PMID:21753178
- PEX6 (peroxisomal biogenesis factor 6): amber, (biallelic; Peroxisome biogenesis disorder 4A (Zellweger) (MIM#614862))
- MPZ: green, (both monoallelic and biallelic; Charcot Marie Tooth disease, dominant intermediate D, 60779; Neuropathy, congenital hypomyelinating, 605253) PMID:19293842
- FBN2: green, (monoallelic; Contractural arachnodactyly, congenital, MIM# 121050) PMID:33571691
- ATP2B4: amber, (monoallelic; Pure and complicated hereditary spastic paraplegia) PMID:29691679 PMID:25798335
- RTN2: green, (monoallelic; Spastic paraplegia 12, autosomal dominant, 604805; MONDO:0011489) PMID:22232211 PMID:27165006; (biallelic; Neuronopathy, distal hereditary motor, autosomal recessive 11, with spasticity, MIM# 620854) PMID:38527963
- RMND1: green, (biallelic; Combined oxidative phosphorylation defect type 11 MONDO:0013969) PMID:23022099 PMID:25604853
- KLHL13: red, (x-linked; Hereditary peripheral neuropathy, MONDO:0020127, KLHL13-related) PMID:24627108
- ECEL1: green, (biallelic; Arthrogryposis, distal, type 5D, MIM# 615065) PMID:23261301 PMID:23236030
- FOXK2: red, (monoallelic; Myopathy, MONDO:0005336, FOXK2-related) PMID:40410591
- NUP88: green, (biallelic; Fetal akinesia deformation sequence 4, MIM#	618393) PMID:30543681
- SLC12A6: green, (both monoallelic and biallelic; Andermann syndrome; Hereditary Motor and Sensory Neuropathy with Agenesis of the Corpus Callosum) PMID:31439721
- OBSCN: green, (biallelic; Rhabdomyolysis, MONDO:0005290, OBSCN-related)
- MIR145: red, (monoallelic; multisystemic smooth muscle dysfunction syndrome (MONDO:0013452)) PMID:36649075
- PIGS: green, (biallelic; Glycosylphosphatidylinositol biosynthesis defect 18, MIM# 618143) PMID:30269814
- COASY: green, (biallelic; Pontocerebellar hypoplasia; microcephaly) PMID:30089828 PMID:35499143
- VPS13A: green, (biallelic; VPS13A-related neurodegenerative disease, MONDO:0008695) PMID:41030128; (biallelic; chorea-acanthocytosis MONDO:0008695) PMID:33652783 PMID:20301561
- DOLK: green, (biallelic; DK1-CDG, MONDO:0012556; Congenital disorder of glycosylation, type Im, MIM# 610768) PMID:17273964 PMID:22242004
- FHL1: green, (x-linked; Reducing body myopathy MONDO:0019948; X-linked Emery-Dreifuss muscular dystrophy MONDO:0010680) PMID:19716112 PMID:20186852; (x-linked; Reducing body myopathy, X-linked 1a, severe, infantile or early childhood onset, MIM# 300717) PMID:19716112 PMID:20186852 | red, (x-linked; Emery-Dreifuss muscular dystrophy 6, X-linked, MIM# 300696; Myopathy, X-linked, with postural muscle atrophy, MIM# 300696)
- PCYT2: green, (biallelic; global developmental delay; regression) PMID:31637422
- NRG3: red, (monoallelic; Hirschsprung disease) PMID:23315268
- TSEN54: green, (biallelic; Pontocerebellar hypoplasia type 2A, MIM# 277470; Pontocerebellar hypoplasia type 4, MIM# 225753) PMID:18711368 PMID:20956791 | red, (biallelic; ?Pontocerebellar hypoplasia type 5 610204; Pontocerebellar hypoplasia type 4 225753) PMID:23177318
- COX10: amber, (biallelic; Mitochondrial complex IV deficiency, nuclear type 3 (MIM#619046)) PMID:10767350
- AIMP1: green, (biallelic; Leukodystrophy, hypomyelinating, 3, MIM#260600) PMID:21092922 PMID:24958424
- COQ8A: green, (biallelic; Coenzyme Q10 deficiency, primary, 4 MIM#612016) PMID:32337771
- AP4S1 (adaptor related protein complex 4 subunit sigma 1): green, (biallelic; developmental delay; Spastic paraplegia 52, autosomal recessive, 614067) PMID:21620353 PMID:25552650
- SGCD: green, (biallelic; Muscular dystrophy, limb-girdle, type 2F, 601287)
- MYH8: green, (monoallelic; Trismus-pseudocamptodactyly syndrome (MIM#158300)) PMID:20949528 PMID:17041932
- YARS2: green, (biallelic; Myopathy, lactic acidosis, and sideroblastic anemia 2 MIM#613561) PMID:28395030
- PRUNE1: green, (biallelic; Neurodevelopmental disorder, MONDO:0700092; neurodevelopmental disorder with microcephaly, hypotonia, and variable brain anomalies, MONDO:0060490) PMID:40110277 PMID:35379233; (biallelic; Neurodevelopmental disorder with microcephaly, hypotonia, and variable brain anomalies, MIM#617481) PMID:28334956
- FIG4: green, (biallelic; Charcot-Marie-Tooth disease, type 4J, MIM# 611228; MONDO:0012640) PMID:17572665 PMID:21705420 | amber, (monoallelic; Amyotrophic Lateral Sclerosis Type 11 (MONDO: 0012945; MIM#612577))
- MT-TV: green, (mitochondrial; Mitochondrial disease (MONDO:0044970), MT-TV-related) PMID:9450773 PMID:12056939
- DARS1: green, (biallelic; Hypomyelination with brainstem and spinal cord involvement and leg spasticity, MIM# 615281) PMID:25527264 PMID:23643384
- NSRP1: green, (biallelic; neurodevelopmental disorder with spasticity, seizures, and brain abnormalities, MONDO:0859275) PMID:34385670 PMID:38808951
- CCDC82: green, (biallelic; Neurodevelopmental disorder, MONDO:0700092, CCDC82-related) PMID:35373332 PMID:35118659
- SLC4A10: green, (biallelic; Neurodevelopmental disorder with hypotonia and characteristic brain abnormalities, MIM# 620746)
- PHKA1: green, (x-linked; Muscle glycogenosis, MIM# 300559) PMID:7874115 PMID:12825073
- LAMA5: red, (biallelic; Presynaptic congenital myasthenic syndrome) PMID:28544784 PMID:29377152
- PEX1: green, (biallelic; Peroxisome biogenesis disorder 1A (Zellweger) MIM#214100)
- SNAPC4: green, (biallelic; Neurodevelopmental disorder with motor regression, progressive spastic paraplegia, and oromotor dysfunction, MIM# 620515) PMID:36965478
- MYBPC1: green, (monoallelic; Congenital Myopathy 16 (MIM#618524)) PMID:31264822 PMID:31025394; (both monoallelic and biallelic; Arthrogryposis, distal, type 1B 614335; Lethal congenital contracture syndrome 4, MIM# 614915) PMID:20045868 PMID:22610851
- DHCR24: green, (biallelic; Desmosterolosis, MONDO:0011217)
- BCAS3: green, (biallelic; Hengel-Maroofian-Schols syndrome, MIM# 619641) PMID:34022130
- B3GNT4: red, (biallelic; Hereditary neurological disease, MONDO:0100545, B3GNT4-related) PMID:41444428
- FICD: green, (biallelic; Spastic paraplegia 92, autosomal recessive, MIM# 620911) PMID:36136088
- CDK5RAP3: amber, (biallelic; Neurodevelopmental disorder, MONDO:0700092, CDK5RAP3-related) PMID:42045457
- RBCK1: green, (biallelic; Polyglucosan body myopathy 1 with or without immunodeficiency 615895) PMID:29260357 PMID:29695863
- AFG3L2: green, (biallelic; Spastic ataxia 5, autosomal recessive, MIM# 614487; Spinocerebellar ataxia 28, MIM# 610246) PMID:22022284 PMID:20208537; (biallelic; Spastic ataxia 5, autosomal recessive, MIM# 614487, MONDO:0013776; Early-onset spastic paraplegia, later myoclonic epilepsy, sensory-motor axonal neuropathy, at) PMID:22022284 PMID:25401298
- DSTYK: amber, (biallelic; Spastic paraplegia 23, MIM#270750) PMID:28157540 PMID:23862974
- GOLGA2: green, (biallelic; Developmental delay with hypotonia, myopathy, and brain abnormalities, MIM 620240) PMID:26742501
- ACADVL: green, (biallelic; VLCAD deficiency 201475) PMID:9546340 PMID:24263034 | amber, (biallelic; VLCAD deficiency	201475) PMID:32558070
- CAPRIN1: green, (monoallelic; Childhood Dementia; Myoclonus-Ataxia) PMID:39878554
- USP8: amber, (biallelic; Complicated hereditary spastic paraplegia) PMID:24482476
- LYST: green, (biallelic; Chediak-Higashi syndrome MIM#214500; MONDO:0008963) PMID:24521565 PMID:15790783 | amber, (biallelic; spastic paraplegia; Spastic paraplegia) PMID:26307451 PMID:24521565
- DNMT3B: amber, (monoallelic; Facioscapulohumeral muscular dystrophy MONDO:0001347) PMID:27153398 PMID:33004076
- COX6A1: green, (biallelic; Charcot Marie Tooth disease, recessive intermediate D, MIM#616039; MONDO:0014467) PMID:25152455 PMID:26302975
- INPP4A: green, (biallelic; Neurodevelopmental disorder with growth impairment, quadriparesis, and poor or absent speech, MIM# 621354)
- DNAJA3: amber, (biallelic; Mitochondrial disease, MONDO:0044970, DNAJA3-related) PMID:34750646 PMID:30770860
- SFPQ: amber, (monoallelic; Amyotrophic lateral sclerosis, MONDO:0004976, SFPQ-related) PMID:28392072
- PRDM12: green, (biallelic; Neuropathy, hereditary sensory and autonomic, type VIII, MIM# 616488; MONDO:0014662) PMID:26005867 PMID:33789102
- CHCHD10 (coiled-coil-helix-coiled-coil-helix domain containing 10): green, (unknown); (monoallelic; Spinal muscular atrophy, Jokela type, MIM# 615048) PMID:22535186 PMID:27066538; (monoallelic; autosomal dominant mitochondrial myopathy with exercise intolerance MONDO:0014532) PMID:30874923 PMID:29112723
- FUS: green, (monoallelic; Amyotrophic lateral sclerosis 6, with or without frontotemporal dementia (MIM#608030)) PMID:19251628 PMID:19251627
- MYO18B: green, (biallelic; Klippel-Feil syndrome 4, autosomal recessive, with myopathy and facial dysmorphism, MIM#	616549) PMID:33179433; (biallelic; Klippel-Feil anomaly-myopathy-facial dysmorphism syndrome MONDO:0014689) PMID:25748484 PMID:27858739
- GOT2: green, (biallelic; developmental and epileptic encephalopathy, 82, MONDO:0032880) PMID:41001736
- EXOSC9: green, (biallelic; Pontocerebellar hypoplasia, type 1D, MIM# 618065) PMID:30690203 PMID:29727687
- HNRNPDL: green, (monoallelic; Muscular dystrophy, limb-girdle, type 1G 609115) PMID:24647604 PMID:31267206
- LARS2: red, (biallelic; Perrault syndrome 4 MIM#615300)
- OFD1: red, (x-linked; Joubert syndrome 10, MIM# 300804; Orofaciodigital syndrome I, MIM# 311200) PMID:20301367
- SLC5A7 (solute carrier family 5 member 7): green, (monoallelic; Neuronopathy, distal hereditary motor, type VIIA, MIM# 158580; MONDO:0008024) PMID:23141292 PMID:15173594; (biallelic; Myasthenic syndrome, congenital, 20, presynaptic, 617143; Hereditory motor neuropathy) PMID:27569547 PMID:29189923; (biallelic; Myasthenic syndrome, congenital, 20, presynaptic, MIM# 617143) PMID:27569547 PMID:29189923
- ALDH3A2: green, (biallelic; Sj gren-Larsson syndrome)
- SLC19A3: red, (biallelic; Biotin-thiamine-responsive basal ganglia disease, MIM#607483)
- SVIL (supervillin): amber, (biallelic; Myofibrillar myopathy 10 (MIM#619040)) PMID:32779703; (biallelic; Myofibrillar myopathy, MIM#619040) PMID:32779703
- UBQLN2: green, (x-linked; Amyotrophic lateral sclerosis type 15 (MONDO:0010459; MIM#300857)) PMID:20301623 PMID:21857683
- CAPN3: green, (both monoallelic and biallelic (but biallelic mutations cause a more severe disease form); Muscular dystrophy, limb-girdle, autosomal dominant 4, MIM# 618129; Muscular dystrophy, limb-girdle, autosomal recessive 1, MIM# 253600) PMID:31937337 PMID:28881388 | amber, (biallelic; Muscular dystrophy, limb-girdle, autosomal recessive 1	253600)
- ATN1: green, (monoallelic; Congenital hypotonia, epilepsy, developmental delay, and digital anomalies, MIM#	618494) PMID:34212383
- SRPK3: green, (x-linked; Myopathy, MONDO:0005336, digenic SRPK3- and TTN-related) PMID:38429495
- GLA: green, (x-linked; Cardiomyopathy; HSAN/SFN) PMID:19318041 PMID:22497776
- INPP5K: green, (biallelic; Muscular dystrophy, congenital, with cataracts and intellectual disability MIM#617404) PMID:28190456 PMID:28190459
- NAGA: green, (biallelic; Kanzaki disease, MIM#609242)
- FGFR3: red, (unknown)
- SNAP25: red, (monoallelic; ?Myasthenic syndrome, congenital, 18,  616330) PMID:25381298
- SPTBN4: green, (biallelic; Neurodevelopmental disorder with hypotonia, neuropathy, and deafness MIM#617519) PMID:28540413 PMID:29861105
- SMAD4: green, (monoallelic; Myhre syndrome, MIM# 139210)
- PEX16: green, (biallelic; Zellweger spectrum disorders, MONDO:0019609) PMID:35106698 PMID:30094183 | amber, (biallelic; Peroxisome biogenesis disorder 8A (Zellweger) MIM#614876)
- LIG3: green, (biallelic; Mitochondrial DNA depletion syndrome 20 (MNGIE type), MIM# 619780) PMID:33855352
- EMILIN1 (elastin microfibril interfacer 1): amber, (monoallelic; Neuronopathy, distal hereditary motor, type X, MIM# 620080; Peripheral neuropathy) PMID:31978608 PMID:26462740
- RNU7-1: green, (biallelic; Aicardi-Goutieres syndrome 9, MIM# 619487) PMID:33230297
- MB: green, (monoallelic; Myopathy, sarcoplasmic body MIM#620286) PMID:35527200 PMID:30918256
- TK2: green, (biallelic; Mitochondrial DNA depletion syndrome 2 (myopathic type), 609560) PMID:33457207
- HTRA1: green, (biallelic; CARASIL syndrome, MONDO:0010829) PMID:42016333 PMID:36530220
- B4GAT1: green, (biallelic; Muscular dystrophy-dystroglycanopathy (congenital with brain and eye anomalies), type A, 13 MIM# 615287) PMID:23359570 PMID:23877401 | red, (biallelic; Muscular dystrophy-dystroglycanopathy (congenital with brain and eye anomalies), type A, 13 MIM# 615287) PMID:23359570 PMID:23877401
- KLC4: red, (biallelic; Neurodegeneration, early-childhood-onset, with retinitis pigmentosa, sensorineural hearing loss, and demyelinating peripheral neuropathy, MIM# 621129) PMID:26423925
- ELP1: green, (biallelic; Dysautonomia, familial, MIM# 223900; Riley-Day syndrome MONDO:0009131) PMID:11179008 PMID:11179021
- SIGMAR1: green, (unknown); (biallelic; Neuronopathy, distal hereditary motor, autosomal recessive 2, MIM#	605726) PMID:31511340
- MFF: green, (biallelic; encephalopathy due to defective mitochondrial and peroxisomal fission 2, MONDO:0014905) PMID:32181496 PMID:26783368 | amber, (biallelic; Encephalopathy due to defective mitochondrial and peroxisomal fission 2 MIM# 617086) PMID:26783368
- MAGEL2: green, (monoallelic; Schaaf-Yang syndrome) PMID:24076603 PMID:27195816
- CHD8: red, (monoallelic; Complex neurodevelopmental disorder	MONDO:0100038) PMID:20301347 PMID:32267004
- TNNI1 (troponin I1, slow skeletal type): amber, (monoallelic; Arthrogryposis MONDO:0008779, TNNI1-related) PMID:34934811
- ALDH18A1: green, (monoallelic; Spastic paraplegia 9A, autosomal dominant MIM#601162) PMID:32221810 PMID:11092761; (both monoallelic and biallelic; Spastic paraplegia 9B, autosomal recessive, MIM#	616586; Spastic paraplegia 9A, autosomal dominant, MIM# 601162) PMID:26026163 PMID:29915212
- BCKDHB: green, (biallelic; Maple Syrup Urine Disease, Metabolic encephalopathy, elevated branched chain amino acids in urine, acute axonal neuropathy)
- DPM2: amber, (biallelic; Congenital disorder of glycosylation, type Iu, MIM# 615042) PMID:23109149
- RET: green, (monoallelic; Central hypoventilation syndrome, congenital, MIM# 209880; Multiple endocrine neoplasia IIA, MIM# 171400)
- POMGNT1: green, (unknown); (biallelic; Muscular dystrophy-dystroglycanopathy (limb-girdle), type C, 3 MIM#613157); (biallelic; Muscular dystrophy-dystroglycanopathy (limb-girdle) type C, 8 MIM#618135) PMID:27391550 PMID:26908613
- COG6: green, (biallelic; Congenital disorder of glycosylation, type IIl	614576) PMID:32905044 PMID:35048409
- COL4A1 (collagen type IV alpha 1 chain): amber, (monoallelic; Angiopathy, hereditary, with nephropathy, aneurysms, and muscle cramps MIM#611773; Brain small vessel disease with or without ocular anomalies MIM#175780) PMID:23065703 PMID:20818663 | red, (monoallelic; Recurrent rhabdomyolysis; infections) PMID:31540749
- NFATC2: red, (biallelic; Skeletal system disorder MONDO:0005172) PMID:35789258
- MT-TA: green, (mitochondrial; Mitochondrial disease (MONDO:0044970), MT-TA-related) PMID:11715067 PMID:17825557
- DNAJB2: green, (biallelic; Neuronopathy, distal hereditary motor, autosomal recessive 5 (MIM#614881)) PMID:22522442 PMID:25274842; (biallelic; Neuronopathy, distal hereditary motor, autosomal recessive 5 (MIM#614881))
- PGM1: green, (biallelic; Congenital disorder of glycosylation, type It, MIM# 614921) PMID:31563034 PMID:26303607
- ARG1: green, (biallelic; Progressive spastic tetraplegia; Argininaemia, 207800) PMID:29726057
- REEP1: green, (monoallelic; Spastic paraplegia 31, autosomal dominant MIM#610250) PMID:23108492 PMID:22703882; (both monoallelic and biallelic (but biallelic mutations cause a more severe disease form); Spinal muscular atrophy, distal, autosomal recessive, 6, MIM#620011; Neuronopathy, distal hereditary motor, type VB MIM#614751) PMID:27066569 PMID:31872057; (monoallelic; Spastic paraplegia 31, autosomal dominant, MIM#	610250) PMID:16826527 PMID:19034539
- NTRK1: green, (biallelic; hereditary sensory and autonomic neuropathy type 4 MONDO:0009746) PMID:20301726 PMID:11310631
- PLOD1: red, (biallelic; Ehlers-Danlos syndrome, kyphoscoliotic type, MIM# 225400)
- CAV3: green, (both monoallelic and biallelic; Muscular dystrophy, limb-girdle, type IC 607801; Rippling muscle disease 606072); (monoallelic; Myopathy, distal, Tateyama type 614321; Rippling muscle disease 2 606072) PMID:26185955; (monoallelic; Caveolinopathy MONDO:0016146) PMID:38982518 PMID:30174172
- DHTKD1: amber, (monoallelic; Charcot-Marie-Tooth disease axonal type 2Q MONDO:0014012) PMID:23141294 PMID:29661920
- SOD1: green, (monoallelic; Hereditary peripheral neuropathy, MONDO:0020127, SOD1-related) PMID:39932579; (biallelic; Spastic tetraplegia and axial hypotonia, progressive, MIM#618598) PMID:31332433; (both monoallelic and biallelic; Amyotrophic lateral sclerosis 1 (105400 AD, AR); Spastic tetraplegia and axial hypotonia, progressive (618598 AR)) PMID:8625408 PMID:21545237
- GJC2 (gap junction protein gamma 2): green, (biallelic; Leukodystrophy, hypomyelinating, 2, MIM#	608804) | amber, (biallelic; Spastic paraplegia 44, autosomal recessive, MIM#	613206) PMID:19056803 PMID:31431325
- COL13A1: green, (biallelic; Myasthenic syndrome, congenital, 19, 616720) PMID:31081514 PMID:28369367
- COL9A2: amber, (monoallelic; Epiphyseal dysplasia, multiple, 2	MIM#600204) PMID:20508815 PMID:20358595
- CRYAB: amber, (monoallelic; Myopathy, myofibrillar, 2, MIM# 608810) PMID:32420686
- ECE1: red, (monoallelic; ?Hirschsprung disease, cardiac defects, and autonomic dysfunction MIM#613870) PMID:9915973
- NEFL: green, (both monoallelic and biallelic; Charcot Marie Tooth disease, type 2E, 607684; Charcot-Marie-Tooth disease, dominant intermediate G, 617882) PMID:10841809 PMID:12393795
- MT-TF: green, (mitochondrial; Mitochondrial disease (MONDO:0044970), MT-TF-related) PMID:14659412 PMID:9771776
- PEX19: green, (biallelic; Peroxisome biogenesis disorder 12A (Zellweger) MIM#614886) PMID:36931687
- AP4B1: green, (biallelic; Spastic paraplegia 47, autosomal recessive, 614066) PMID:21620353 PMID:22290197
- PLOD2: green, (biallelic; Bruck syndrome 2, MIM# 609220) PMID:22689593 PMID:12881513
- ERBB2 (erb-b2 receptor tyrosine kinase 2): red, (biallelic; Visceral neuropathy, familial, 2, autosomal recessive, MIM # 619465, Complex neurocristinopathy) PMID:33497358
- HACD1: green, (biallelic; Congenital myopathy 11 (MIM#619967; MONDO:0019952)) PMID:32426512 PMID:27939133
- SPTLC2: green, (monoallelic; amyotrophic lateral sclerosis, MONDO:0004976) PMID:40849231 PMID:38316966; (monoallelic; Neuropathy, hereditary sensory and autonomic, type IC, 613640; MONDO:0013337) PMID:20920666 PMID:23658386
- LARGE1: green, (biallelic; Muscular dystrophy-dystroglycanopathy (congenital with brain and eye anomalies), type A, 6, MIM# 613154); (unknown)
- GAD1: green, (biallelic; Developmental and epileptic encephalopathy 89, MIM#	619124) PMID:32282878 | red, (biallelic; Cerebralpalsy, spasticquadriplegic,1, 603513) PMID:15571623
- ACBD6 (acyl-CoA binding domain containing 6): green, (biallelic; neurodevelopmental disorder with progressive movement abnormalities, MONDO:0968976) PMID:37951597
- ABHD12: green, (biallelic; Polyneuropathy, hearing loss, ataxia, retinitis pigmentosa, and cataract MIM#612674) PMID:20797687 PMID:24697911
- ERLIN2: green, (both monoallelic and biallelic; Spastic paraplegia 18, autosomal recessive, MIM# 611225; Spastic paraplegia 18A, autosomal dominant, MIM# 620512) PMID:23109145 PMID:21330303; (both monoallelic and biallelic; hereditary spastic paraplegia 18 MONDO:0012639) PMID:38607533 PMID:38427163
- SCYL2: green, (biallelic; Arthrogryposis multiplex congenita 4, neurogenic, with agenesis of the corpus callosum, MIM# 618766) PMID:31960134 PMID:26203146
- EWSR1: red, (monoallelic; Amyotrophic lateral sclerosis) PMID:29731676 PMID:22454397
- LMX1B: green, (monoallelic; Nail-patella syndrome, MIM#	161200, MONDO:0008061)
- ANG: amber, (monoallelic; Amyotrophic Lateral Sclerosis 9 (MONDO: 0012753; MIM#611895)) PMID:17886298 PMID:16501576
- GBA2: green, (biallelic; Spastic paraplegia 46, autosomal recessive, 614409; SPG46, Spastic paraplegia, cognitive decline, thin corpus callosum, ataxia, cataracts, bulbar dysfunction, a) PMID:20301682 PMID:23332917; (biallelic; Spastic paraplegia 46, autosomal recessive, MIM#	614409) PMID:23332916 PMID:23332917
- MYL1: green, (biallelic; Myopathy, congenital, with fast-twitch (type II) fiber atrophy MIM#618414) PMID:30215711 PMID:40488356 | red, (biallelic; Myopathy, congenital, with fast-twitch (type II) fiber atrophy, MIM# 618414) PMID:30215711
- KIF5A: green, (monoallelic; Spastic paraplegia 10, autosomal dominant, MIM#	604187) PMID:16489470 PMID:21623771; (monoallelic; {Amyotrophic lateral sclerosis, susceptibility to, 25} MIM#617921) PMID:29342275 PMID:30301576; (monoallelic; Spastic paraplegia 10, autosomal dominant MIM#604187; Neuropathy) PMID:30057544 PMID:29892902
- ACP5 (acid phosphatase 5, tartrate resistant): green, (biallelic; Spondyloenchondrodysplasia with immune dysregulation, MONDO:0011939) PMID:39853520 PMID:38883133
- ATP5MC3: green, (monoallelic; Dystonia, early-onset, and/or spastic paraplegia, MIM#619681) PMID:34636445 PMID:34954817
- MYMK: green, (biallelic; Carey-Fineman-Ziter syndrome MONDO:0009700) PMID:32333597 PMID:30065953; (biallelic; Carey-Fineman-Ziter syndrome	254940) PMID:28681861
- ZIC3: red, (x-linked; Heterotaxy, visceral, 1, X-linked, MIM# 306955; VACTERL association, X-linked, MIM# 314390)
- SEPTIN9: green, (monoallelic; Amyotrophy, hereditary neuralgic, MIM# 162100; HMSN) PMID:16186812 PMID:19451530
- GLRX5: green, (biallelic; Spasticity, childhood-onset, with hyperglycinemia	616859) PMID:30770271
- PDYN: green, (monoallelic; Spinocerebellar ataxia 23 (MIM#610245); Cerebellar ataxia, sensory-motor axonal neuropathy) PMID:21035104
- FSD1L: green, (biallelic; Neurodevelopmental disorder with seizures, spastic tetraparesis, and vision impairment, MIM# 621643) PMID:41720098
- UBA5: amber, (biallelic; Hereditary peripheral neuropathy, MONDO:0020127, UBA5-related) PMID:32179706 PMID:26872069
- COL25A1: green, (biallelic; arthrogryposis multiplex congenita MONDO:0015168) PMID:35077597 PMID:26437029
- CHST14: green, (biallelic; Ehlers-Danlos syndrome, musculocontractural type 1 (MIM#601776)) PMID:26373698; (biallelic; Ehlers-Danlos syndrome, musculocontractural type 1 MIM# 601776) PMID:26373698 PMID:20842734
- RINT1: green, (biallelic; Hereditary spastic paraplegia, MONDO:0019064, RINT1-related) PMID:37463447 PMID:38990652
- SNAP29: green, (biallelic; Cerebral dysgenesis, neuropathy, ichthyosis, and palmoplantar keratoderma syndrome (CEDNIK) Syndrome (MONDO:0012290) (MIM#609528); Cerebral Dysgenesis and sever) PMID:33977139
- MTMR2: green, (biallelic; Charcot-Marie-Tooth disease, type 4B1, 601382; MONDO:0011066) PMID:10802647 PMID:16249189
- GMPPB: green, (unknown); (biallelic; Muscular dystrophy-dystroglycanopathy (limb-girdle), type C, 14	MIM#615352; Limb myalgia) PMID:28456886 PMID:27874200; (biallelic; Muscular dystrophy-dystroglycanopathy (limb-girdle), type C, 14 615352); (biallelic; Muscular dystrophy-dystroglycanopathy (limb-girdle), type C, 14 with features of congenital myasthenic syndrome); 1 more
- PLEC: green, (biallelic; epidermolysis bullosa; congenital myasthenic syndrome) PMID:31509265 PMID:21263134; (biallelic; Muscular dystrophy, limb-girdle, autosomal recessive 17 (MIM#613723)) PMID:20624679 PMID:21109228; (biallelic; Muscular dystrophy with epidermolysis bullosa simplex, 226670) PMID:22144912
- ERBB3 (erb-b2 receptor tyrosine kinase 3): green, (biallelic; Visceral neuropathy, familial, 1, autosomal recessive, MIM# 243180; Complex neurocristinopathy) PMID:17701904 PMID:31752936; (biallelic; Visceral neuropathy, familial, 1, autosomal recessive, MIM# 243180; Complex neurocristinopathy) PMID:33497358
- GPC3: red, (x-linked; Simpson-Golabi-Behmel syndrome, type 1, MIM# 312870) PMID:20301398
